# NSC-601359

Organism: Homo sapiens
Source: DGIdb

Targets (4):
- MAPT (microtubule associated protein tau): DTC
- BAZ2B (bromodomain adjacent to zinc finger domain 2B): DTC
- GMNN (geminin DNA replication inhibitor): DTC
- EHMT2 (euchromatic histone lysine methyltransferase 2): DTC
